Transcription factor: PCGF2 (polycomb group ring finger 2)
Species: Homo sapiens
Database: ChEA3 tissue library, breast
Content: genes co-expressed with the factor in samples of this tissue

Co-expressed genes (300):
PIP4K2B, MLLT6, SRCIN1, LASP1, CWC25, SOCS7, TBC1D3L, PSMB3, SPATA20, FBXL20, PGAP3, MED24, MIEN1, MED1, CISD3, CREB3L1, CH17-258A22.4, WASH7P, LRRC75B, ANKRD30B, ZNF467, SYNRG, PRR36, PSMD3, WASH2P,
CHRD, PPP1R9B, RING1, EPN3, PPIL2, FGF7P1, EPS8L1, MRPL45, AC006449.1, AC006449.2, RPL23, RARA, PHF12, SLC49A3, HSF4, VPS37C, TMEM175, USP21, LRRC56, PTOV1, ANKRD30BP1, LUC7L3, TEAD3, PIDD1, UNC119,
MBD6, MYO15B, MYL5, AC005077.14, SRPK3, DMPK, SHC2, RHPN1, IDUA, ZBTB22, RSAD1, DNAJC4, MMP17, SLC25A29, NPIPA7, RP11-338L22.3, DTX3, ZNF692, CCDC159, AP1G2, SGSM3, ZMAT1, TMEM94, KRTAP5-2, WBP1,
DVL3, ENKD1, CDK3, PCED1A, C20orf96, SIX5, CRIP2, SGSH, CRIPAK, SLC2A4RG, TGFBR3L, TNFSF8, CLK2, RGL2, NOXA1, CTC-421K24.1, SSBP4, SULT1A3, FHOD1, NPIPB3, NRSN2, ZBTB48, PIGQ, TSC2, CRACR2B,
APBB3, SCAMP4, HID1, PLXNB3, FLOT1, GAA, CERS4, FAIM2, RP3-468B3.4, CACFD1, LZTS2, PNKP, RBCK1, PLK5, TPCN1, WASH3P, ROGDI, MT-ND4, ZC3H3, TRPT1, SHARPIN, MUC6, NFATC4, CCDC191, SLC44A4,
AGAP6, WASH6P, CPT1B, METTL25B, ST6GALNAC4P1, DECR2, KRTAP5-1, TOR2A, CHKB-CPT1B, ACSF2, PILRB, TCEA2, RABEP2, ARHGAP8, TRIM3, ABHD11, MATCAP1, ANO8, TP53I13, RP11-145A3.4, CLASRP, ZNF205, BICRA, RP11-231C14.4, TP53I11,
PAQR6, ACAP3, TAFAZZIN, CPLX1, SYVN1, NANOS2, EME2, HOXB3, GGT1, SNAI1P1, RP4-775D17.1, AC009948.7, CISH, CTD-2583A14.11, THBS3, RAB40C, AQP7P3, CSH1, CSH2, GDI1, TTLL3, WASHC1, CTD-2183H9.7, IGKV1OR2-3, FAM193B,
IGHV3-57, SAMD10, OR51A9P, OR2T1, RP11-726G23.11, ECEL1P1, RP11-272J7.6, TUBBP8, HMHB1, RP3-358H7.1, RFNG, HMGA1P7, RP11-364B14.3, HAUS1P3, XAB2, EVPL, AC006499.4, RP11-586K12.5, CTD-3051L14.13, MAGEA7P, APOL5, RP11-282M16.1, RP4-659I19.1, DDAH2, ZNF865,
AC018880.1, TBC1D17, GAPDHP49, P4HTM, ZNF341, RP11-485B17.9, PLEKHH3, FAM166AP9, OR51A6P, TMEM198B, LMNTD2, RGL3, TRIM49C, REPIN1, CCDC40, TRPM4, BCAM, RP11-745K9.2, FBF1, CLCN7, CRYGC, RP11-537I16.2, KCTD13, TMEFF2, RP11-615J4.4,
TRAV22, KLHDC9, KRT18P15, NPDC1, CDX1, CPA1, OR51C4P, MT-CYB, ZNF213, RP11-195F19.5, DLGAP4, BTF3L4P1, AKAP8L, AC093838.4, CTD-2224J9.7, RPS20P33, ZYG11AP1, CTB-60E11.12, ZACN, AC006499.5, MAGEB3, AC092570.3, DPP3P1, LRCH4, CACNB3,
MGRN1, MAPK8IP3, KRT18P29, TMEM150A, KPTN, RABAC1, STK31, HOXC6, RP11-944L7.6, BPIFC, GLI4, CCND2P1, ARF4P3, SERPINA13P, AGAP5, NECTIN2, FAAH, SIDT1, RTEL1-TNFRSF6B, DHX34, WDR90, HMG20B, AVP, MUC1, AQP7P4,
SKOR1, IRF7, ATG4B, RP11-616K22.1, MTCO2P31, PLPPR2, GABBR1, RPL35P9, PYGO2, RP11-1315F8.2, CAMTA2, NME3, SPPL2B, SYMPK, PTK6, NFIC, OR13C3, PGBDF, SMARCE1P2, RP11-192I24.1, RUSF1, RP11-231P20.6, GIT1, RANP7, SLC22A17
